Organism: Rattus norvegicus
Source: Reactome, Enrichment Map gene sets
Note: members projected from human orthologs

Genes (15):
Lpar6, P2ry13, P2ry14, P2ry4, P2ry1, P2ry2, P2ry10, Adora2b, Lpar4, P2ry12, Adora2a, P2ry6, Adora3, Adora1, Gpr17

Pathway: Nucleotide-like (purinergic) receptors
Identifier: 10185483
